GO term: positive regulation of natural killer cell cytokine production
Species: Gallus gallus
Database: Gene Ontology annotations
Description: Any process that activates or increases the frequency, rate, or extent of natural killer cell cytokine production.
Identifier: GO:0002729
Synonyms: positive regulation of NK cell cytokine production; up regulation of natural killer cell cytokine production; up-regulation of natural killer cell cytokine production; upregulation of natural killer cell cytokine production
Parent terms: is a positive regulation of natural killer cell mediated immunity; is a positive regulation of cytokine production involved in immune response; is a regulation of natural killer cell cytokine production
Regulates: positively regulates natural killer cell cytokine production
Aspect: biological process
Evidence codes: IEA electronic annotation

Genes annotated directly (2):
- CD226 (CD226 molecule): involved in, IEA
- CLNK (cytokine dependent hematopoietic cell linker): involved in, IEA
